Organism: Rattus norvegicus
Source: miRDB v6.0
Method: targets predicted by MirTarget, scored from 50 to 100; a score above 80 is most likely real

Predicted targets, score 80 to 90 (130):
- Tfdp1 (transcription factor Dp-1)
- Prom2 (prominin 2)
- Cln5 (CLN5 lysosomal BMP synthase)
- Tnrc6a (trinucleotide repeat containing adaptor 6A)
- Ssh2 (slingshot protein phosphatase 2)
- Prr7 (proline rich 7 (synaptic))
- Dennd1a (DENN domain containing 1A)
- Smad1 (SMAD family member 1)
- Xrcc4 (X-ray repair cross complementing 4)
- Psmc6 (proteasome 26S subunit, ATPase 6)
- Hsdl2 (hydroxysteroid dehydrogenase like 2)
- Atxn3 (ataxin 3)
- Zfhx4 (zinc finger homeobox 4)
- Map3k4 (mitogen activated protein kinase kinase kinase 4)
- Elavl4 (ELAV like RNA binding protein 4)
- S1pr3 (sphingosine-1-phosphate receptor 3)
- Tdrd1 (tudor domain containing 1)
- Elk4 (ETS transcription factor ELK4)
- Serpinb2 (serpin family B member 2)
- Atp2b2 (ATPase plasma membrane Ca2+ transporting 2)
- Rhobtb3 (Rho-related BTB domain containing 3)
- Kdm4a (lysine demethylase 4A)
- Slc15a1 (solute carrier family 15 member 1)
- Scg2 (secretogranin II)
- Ckap4 (cytoskeleton-associated protein 4)
- Igfbpl1 (insulin-like growth factor binding protein-like 1)
- Tbx18 (T-box transcription factor 18)
- Irak2 (interleukin-1 receptor-associated kinase 2)
- Fzd6 (frizzled class receptor 6)
- Fstl5 (follistatin-like 5)
- Twf1 (twinfilin actin-binding protein 1)
- Arb2a (ARB2 cotranscriptional regulator A)
- Ap1g1 (adaptor related protein complex 1 subunit gamma 1)
- Tnfrsf21 (TNF receptor superfamily member 21)
- Fam227a (family with sequence similarity 227, member A)
- Supt16h (SPT16 homolog, facilitates chromatin remodeling subunit)
- Zp3r (zona pellucida 3 receptor)
- Tmed9 (transmembrane p24 trafficking protein 9)
- Akap6 (A-kinase anchoring protein 6)
- Gfra2 (GDNF family receptor alpha 2)
- Onecut1 (one cut homeobox 1)
- Slc8a1 (solute carrier family 8 member A1)
- Cstf2 (cleavage stimulation factor subunit 2)
- Myod1 (myogenic differentiation 1)
- Uba6 (ubiquitin-like modifier activating enzyme 6)
- Nup153 (nucleoporin 153)
- Arih1 (ariadne RBR E3 ubiquitin protein ligase 1)
- Mgat2 (alpha-1,6-mannosyl-glycoprotein 2-beta-N-acetylglucosaminyltransferase)
- Jun (Jun proto-oncogene, AP-1 transcription factor subunit)
- Notch2 (notch receptor 2)
- Kpna2 (karyopherin subunit alpha 2)
- Gon7 (GON7 subunit of KEOPS complex)
- Pibf1 (progesterone immunomodulatory binding factor 1)
- Cyp26b1 (cytochrome P450, family 26, subfamily b, polypeptide 1)
- Tnrc6b (trinucleotide repeat containing adaptor 6B)
- Prtg (protogenin)
- Slc41a2 (solute carrier family 41 member 2)
- Epb41l3 (erythrocyte membrane protein band 4.1-like 3)
- Plxnd1 (plexin D1)
- Mau2 (MAU2 sister chromatid cohesion factor)
- Ppm1b (protein phosphatase, Mg2+/Mn2+ dependent, 1B)
- Tlk1 (tousled-like kinase 1)
- Celf1 (CUGBP, Elav-like family member 1)
- Strada (STE20 related adaptor alpha)
- Ppp1cc (protein phosphatase 1 catalytic subunit gamma)
- Ddx3x (DEAD-box helicase 3, X-linked)
- Slc5a7 (solute carrier family 5 member 7)
- Cox7a2l (cytochrome c oxidase subunit 7A2 like)
- Psme3 (proteasome activator subunit 3)
- Hmgxb4 (HMG-box containing 4)
- Pald1 (phosphatase domain containing, paladin 1)
- Stx6 (syntaxin 6)
- Cops7b (COP9 signalosome subunit 7B)
- Ptf1a (pancreas associated transcription factor 1a)
- Igf1 (insulin-like growth factor 1)
- Ssr3 (signal sequence receptor subunit 3)
- Rhoq (ras homolog family member Q)
- Myef2 (myelin expression factor 2)
- Kbtbd7 (kelch repeat and BTB domain containing 7)
- Ptprz1 (protein tyrosine phosphatase, receptor type Z1)
- Gucy1b1 (guanylate cyclase 1 soluble subunit beta 1)
- Trim2 (tripartite motif-containing 2)
- Ddx46 (DEAD-box helicase 46)
- Znrf2 (zinc and ring finger 2)
- Olfm3 (olfactomedin 3)
- Ube2l3 (ubiquitin-conjugating enzyme E2L 3)
- Plch1 (phospholipase C, eta 1)
- Pbx2 (PBX homeobox 2)
- Casp7 (caspase 7)
- Poldip3 (DNA polymerase delta interacting protein 3)
- Dusp1 (dual specificity phosphatase 1)
- Acbd3 (acyl-CoA binding domain containing 3)
- Sdc2 (syndecan 2)
- Txlng (taxilin gamma)
- Ddx3 (DEAD-box helicase 3)
- Sp1 (Sp1 transcription factor)
- Nedd1 (NEDD1 gamma-tubulin ring complex targeting factor)
- Mtr (5-methyltetrahydrofolate-homocysteine methyltransferase)
- Zfp867 (zinc finger protein 867)
- Nab2 (Ngfi-A binding protein 2)
- Gsn (gelsolin)
- Ccdc126 (coiled-coil domain containing 126)
- Sycp1 (synaptonemal complex protein 1)
- Tbca (tubulin folding cofactor A)
- Yipf6 (Yip1 domain family, member 6)
- Tm9sf2 (transmembrane 9 superfamily member 2)
- Copb1 (coat protein complex I subunit beta 1)
- Zfp503 (zinc finger protein 503)
- Acot2 (acyl-CoA thioesterase 2)
- Cimap1a (ciliary microtubule associated protein 1A)
- Extl2 (exostosin-like glycosyltransferase 2)
- Jade1 (jade family PHD finger 1)
- Lum (lumican)
- Cytip (cytohesin 1 interacting protein)
- Bend6 (BEN domain containing 6)
- Stxbp3 (syntaxin binding protein 3)
- Serinc1 (serine incorporator 1)
- Fbxo28 (F-box protein 28)
- Tfap4 (transcription factor AP-4)
- Ptprj (protein tyrosine phosphatase, receptor type, J)
- Tgfb2 (transforming growth factor, beta 2)
- Slc25a46 (solute carrier family 25, member 46)
- Ran (RAN, member RAS oncogene family)
- Pik3ca (phosphatidylinositol-4,5-bisphosphate 3-kinase, catalytic subunit alpha)
- Six4 (SIX homeobox 4)
- Arl13b (ARF like GTPase 13B)
- Fzd8 (frizzled class receptor 8)
- Mbnl2 (muscleblind-like splicing regulator 2)
- Zfand3 (zinc finger AN1-type containing 3)
- Ntng1 (netrin G1)

Predicted targets, score 90 to 100 (175):
Ifit1, Kdm5a, Champ1, Polr3b, B4galt6, Aarsd1, Csrnp2, Il6st, Map1lc3b, Cpne4, Rorb, Cyp7b1, Ifi47, Tmem70, Cdk17, Tent5a, Macroh2a2, Nat14, Naa30, Prelid3b, Usp6nl, Cacna1d, Ssbp3, Klf5, Entpd4,
Tnfrsf11a, Gmip, Zfp64, Bdnf, Khdrbs2, Nexmif, Parg, Trim35, Adra2b, Gpr12, Hbegf, Rbpj, Ankrd13c, Ccnt2, Slc16a1, Kazn, Gpr158, Pafah1b2, Apba2, Prrt2, P4ha2, Slc27a2, Ctnnd2, Tmx4, Elavl1,
Crebrf, Nrxn3, Zbtb44, Gpm6a, Tmem198b, Rab6b, Phf8, Gria3, Smc5, C8h11orf52, Hipk1, Cdh2, Septin7, Fgd6, Smc6, Slc25a39, Snrpb, Rpgrip1l, Fbxw11, Acat2, Zdhhc21, Rpusd2, Slc35f1, Prrg1, Pnpt1,
Trip12, Tgif1, Nip7, Ppp6c, Vav2, Arl5b, Clca5, Stxbp6, Foxp2, Trim6, Elf2, Crebzf, Mrfap1, Dmp1, Mrps27, Cbx3, Klf3, Runx1t1, Nuak2, Strn3, Ly49i2, Prr16, Cwf19l2, Ccna2, Unc5c,
Pank3, Smarca2, Dpys, Pon2, Adgrl2, Smim48, Cmpk1, Calml3, Ap5m1, Cxxc4, Hccs, Nup107, Hspa5, Maco1, Eno2, Zbtb14, Gxylt1, Dtx3l, Ccdc39, Ppp1cb, Smad7, Rai2, Cspg5, Serpine1, Szrd1,
Nectin4, Osbpl8, Vezf1, Nicn1, Zfp292, Tnpo1, Npas2, Etv1, Tbl1xr1, Shtn1, Usp32, Eif5a2, Utp4, Ythdc1, Zbtb1, Epb42, Actr6, Sall1, Sgk1, Ddx39b, R3hdm2, Prdm1, Scn8a, St3gal4, Klhl28,
Paip1, Agfg1, Mrpl52, Cwc25, Mtnr1a, Atrn, Usp9x, Extl1, Eri2, Nfat5, Il17re, Cldn6, Fam117a, Tcerg1, Mapk8, Il1rl2, Zfp142, B3galt6, Cnbp, Rhobtb1, Bcat1, Ddit4, Hmgcll1, Sycp3, Prkx

Transcript models since retired from RefSeq, score 80 or more (6):
- NM_001107028
- NM_001108102
- NM_001108182
- NM_001108189
- NM_001134361
- NM_022301

microRNA: rno-miR-495
